# r (rudimentary)

Organism: Drosophila melanogaster
Source: TransmiR v3, ChIP-seq

Level 1: binding at a predicted promoter (92):
- dme-bantam
- dme-mir-1
- dme-mir-10
- dme-mir-1003
- dme-mir-1010
- dme-mir-10404
- dme-mir-11
- dme-mir-11182
- dme-mir-12
- dme-mir-124
- dme-mir-13a
- dme-mir-13b-1
- dme-mir-184
- dme-mir-190
- dme-mir-2281
- dme-mir-2283
- dme-mir-2489
- dme-mir-2493
- dme-mir-2498
- dme-mir-2501
- dme-mir-263a
- dme-mir-276a
- dme-mir-281-1
- dme-mir-281-2
- dme-mir-283
- dme-mir-286
- dme-mir-287
- dme-mir-2a-1
- dme-mir-2a-2
- dme-mir-2b-1
- dme-mir-2b-2
- dme-mir-2c
- dme-mir-3
- dme-mir-304
- dme-mir-306
- dme-mir-309
- dme-mir-310
- dme-mir-311
- dme-mir-312
- dme-mir-313
- dme-mir-315
- dme-mir-33
- dme-mir-3641
- dme-mir-3643
- dme-mir-4
- dme-mir-4912
- dme-mir-4918
- dme-mir-4940
- dme-mir-4943
- dme-mir-4944
- dme-mir-4949
- dme-mir-4951
- dme-mir-4956
- dme-mir-4957
- dme-mir-4958
- dme-mir-4959
- dme-mir-4962
- dme-mir-4964
- dme-mir-4969
- dme-mir-4971
- dme-mir-4972
- dme-mir-4974
- dme-mir-4978
- dme-mir-4981
- dme-mir-5
- dme-mir-6-1
- dme-mir-6-2
- dme-mir-6-3
- dme-mir-7
- dme-mir-79
- dme-mir-92a
- dme-mir-92b
- dme-mir-9371
- dme-mir-9372
- dme-mir-9374
- dme-mir-9377
- dme-mir-9380
- dme-mir-9383
- dme-mir-965
- dme-mir-967
- dme-mir-970
- dme-mir-991
- dme-mir-992
- dme-mir-993
- dme-mir-997
- dme-mir-998
- dme-mir-999
- dme-mir-9a
- dme-mir-9b
- dme-mir-9c
- dme-mir-iab-4
- dme-mir-iab-8
